antennal glomerulus
Drosophila melanogaster, FlyBase phenotype annotations (phenotypic class, or the anatomical structure affected)

Genes whose perturbation gives this phenotype (2):
- acj6 (abnormal chemosensory jump 6): acj6<6> (somatic clone) PMID:12553905
- vvl (ventral veins lacking): vvl<dfr-B129> (somatic clone) PMID:12553905
